VTRNA1-1 (Homo sapiens): relations recorded in curated interaction databases

VTRNA1-1 interacts with RIGI (BioGRID) [PMID 32513696]; TEP1 (BioGRID) [PMID 10551828]; TRIM25 (BioGRID) [PMID 29117863].